Kinase: PKN1 (protein kinase N1)
Organism: Homo sapiens
Source: KEA3, BioGRID 2021 library
Content: binding partners from BioGRID

Interacting proteins (107):
ACTN1 ADAMTSL4 AEN AKAP9 ARSA ASH2L BLZF1 BUD23 CASP3 CCDC136 CCDC138 CCDC85B CCNT2 CD81 CDC25C CDR2 CEP57 CEP57L1 CEP70 COG6 CYSRT1 DISC1 DNAAF19 DYDC1 EIF3F
FUOM GOLGA2 GOLGA6L9 H3C14 HAP1 HAUS1 HDAC5 HNRNPL HOMER3 HSF2BP HSP90AA1 INTS11 KBTBD8 KIAA1328 KMT2A KRT15 KRT16 KRT19 KRT31 KRT34 KRT35 KRT36 KRT37 LRRC61 MAGEA10
MAP2K3 MAP2K6 MAPK11 MAPK12 MAPK9 MAPT MARCKS MBP MID1 MID2 MIPOL1 MKRN3 MTDH MTUS2 MYC NEFH NEFL NEUROD2 NTRK1 PA2G4 PDK1 PDPK1 PICK1 PKN1 PLAUR
PLD1 PLEKHA4 PNMA1 POU6F2 PPM1A PPM1G PSMB4 RAB3IP RBBP5 RHEX RHOA SERTAD3 SMYD3 SPAG5 SPRR2D SSX2IP STX11 SYCE3 TNFRSF1B TOM1L1 TRAF1 TRAF2 TRIM27 TSGA10 TUBA1A
TUBB UBR2 USHBP1 VIM WDR5 ZNF282 ZRANB1
